# Precancerous Conditions

Organism: Homo sapiens
Source: Enrichr library DisGeNET
Set type: genes associated with a disease
Resource: https://www.disgenet.org

Genes (445):
DCN, COMMD3-BMI1, MMP12, LMO2, CD163, SAI1, ANXA5, CCR5, PIGA, FHL2, NOTCH1, DNMT1, STAT1, AXIN1, CDH1, NOL7, MIR26B, SDC1, SNAI1, LAPTM4B, BMI1, ACTC1, YES1, PIK3CA, SEM1,
TPM4, CHN2, HPR, FGFR3, ETV6, HPGD, SIX3, COG4, PARP1, EGF, GJB1, GAST, SLCO2A1, ABL1, ETS1, SLC16A1, PIK3CB, MIRLET7B, HRAS, ALDH4A1, HGF, ARG1, CDH17, PSCA, MCTS1,
NFE2L2, TMOD4, GATA4, EFNB2, CDK2, VIM, TGFBR3, IGF2, MIRLET7D, STOML2, GSTT1, ERBB2, NRAS, BRAF, MT-CO2, FLT4, KRAS, AGO1, YIF1A, TGFB1, HADH, IGFBP2, COL6A3, TP73, ASPRV1,
SMCHD1, COL23A1, FASN, MSH2, TFF1, UGT1A, RRBP1, MIR409, IGF1R, GSTP1, INTS6, KLK6, MET, LOC102724334, TGFA, CLDN4, NOTCH3, LIAT1, ERVW-1, B3GNT6, PEBP1, TXN, TGM2, CTTN, BMP5,
RBMX, CEACAM5, CALCA, RUNX3, UGT1A9, CASP3, PRKDC, MMP2, SOX2, AGR2, MIR183, MIR324, JUND, AGTR1, DICER1, FGF2, LEF1, CD2AP, EPHB2, PSEN2, MAPK3, SMAD4, DPP10, STAT3, STMN1,
RMC1, ATM, GATA1, THBS1, FGFR4, PIAS3, TSC2, MSMB, TRAP, WSCD1, PRKG1, DGCR8, SCGB3A1, MAPK8, PRIMA1, KCMF1, CADM1, MGMT, HAND2, IL10, KIT, MYT1L, S100A7, NEU1, AKT1,
QRSL1, EPHA2, MKI67, IGFBP5, MGP, CD1D, EIF4EBP1, CHI3L1, PRL, MYC, CD274, PDZK1IP1, EZH2, GKN2, PTEN, CCDC134, PIM1, SETD2, SLC52A3, FOSL2, KRT5, PGC, PSD2, RUNX1, CSHL1,
CDKN2A, CISH, CKB, FOXP3, PIK3CD, RBP1, CIB1, MIR212, RASSF1, LTO1, TRIT1, MYCN, CCND1, ROS1, MIR30A, LCN2, COL11A2, ATN1, PCNA, TRIO, SPINK1, MIR338, AKR1B1, MIR196B, TMEM132D,
IGFBP1, MIB1, EYA4, AKAP12, TRAF3, PKD2L1, PPM1D, TFF2, EXOSC2, E2F1, DNMT3B, ESR1, HOXA9, IL6, MAPK15, MIR331, SYNE1, MIR222, RAB40B, ERGIC3, MIR200B, ROBO1, SEMA3A, AKR1B10, CD44,
MIR483, CTSL, ATR, GSTA4, PTPA, PLAU, KRT14, KRT8, LDOC1, PSG2, SUV39H1, GABPA, TLX1, MYBL2, GAB2, CAT, NOTCH2, GJB2, SAT2, DHODH, ISG20, CDKN1A, CPS1, CYP1B1, CST6,
HYCC1, EDNRB, PHB1, MST1R, MIR200A, GSTO1, HDAC1, CTNNB1, ARHGAP24, IGF1, TCF7, EIF3E, IFITM1, CTSA, STAT5A, HPLH1, HDC, MMP1, RBPJ, FGFBP1, TNK2, ALOX15B, APC, ANXA4, CEACAM3,
SOX9, EPCAM, MSH6, FOS, MIR186, CCL18, RBMXP1, IL2RA, TLR9, MPZ, S100A6, ANO1, TP53, CTNND1, CEACAM7, CAV1, PDLIM7, MT-CO1, VCAN, SOD2, ESR2, IRS1, RARA, TCF4, ODC1,
MIR211, H2BC12L, AKT2, TET2, FHL1, MIR371A, RET, WNT2, SOCS4, OGG1, SHH, NEURL1, MPO, MAPK9, MLH1, CDC25B, MMP10, CDX2, LEP, CXCL1, MCAT, EIF4E, SYTL2, BIRC5, GSTM1,
AOPEP, CST3, MAP2K7, MIR99B, COL2A1, KRT20, ERCC2, MIR145, TNF, BRCA1, IDH1, ATP5F1B, TSLIG1, LOXL2, RGS5, REEP5, HYAL2, NR1I3, NME1, PRKAA1, CCNA1, CMA1, IDH2, CD38, BCL2,
MIR125A, MAT1A, IL1RN, NUP155, CDKN1B, TERT, TSC1, SIRPA, S100A4, ENDOV, UQCR11, MAGED4, MRC1, BCAT2, MIR31, CD24, KLF5, WFDC2, VEGFA, FHIT, ABCB1, RAB1A, IGF2R, AS3MT, NOP16,
PMP22, SPP1, EGFR, MCL1, FTH1, DAB2, PTGS1, NR0B1, CEBPA, IL2, DCLK1, IFT88, MMP11, EPOR, MMP3, TFF3, RARB, OTUD4, PXN, FOXM1, ACY1, GDF15, TGFB3, HTC2, BARD1,
DDX54, RB1, PRICKLE2, CFL1, ZBTB20, ALDH2, SFRP2, PAK1, MMP9, MDM2, SOX17, PTGS2, NR1H2, MIR30D, POLR2G, NFKBIA, PIK3CG, MUC1, CFH, AGO2, FUT1, HIGD2A, TAS2R64P, ITGB1, TARBP2,
SERPINB3, TLR4, CTDSPL, MIR92B, LAMC2, IL1B, MMP7, PBLD, HIF1A, MIR340, MIR652, ACAT1, SFRP1, MIR375, TTLL9, PTGDS, HPGDS, CHEK1, SFXN1, MIR98
